# EVL

Organism: Homo sapiens
Source: Enrichr library BioPlex 2017
Set type: proteins that physically interact with the named protein or belong to its complex
Resource: http://bioplex.hms.harvard.edu/

Genes (17):
DDX49, ENAH, ENDOG, ETFRF1, EXD2, FBLIM1, LETMD1, NAP1L5, NECTIN4, RPL23, TACC3, TRAF7, TRMT61A, UBP1, VASP, WASF2, ZYX
